# positive regulation of neuron maturation

Organism: Bos taurus
Source: Gene Ontology annotations
Aspect: biological process
Evidence codes: IEA electronic annotation

Any process that activates or increases the frequency, rate or extent of neuron maturation.

Genes annotated directly (1):
- MAP3K13 (mitogen-activated protein kinase kinase kinase 13): involved in, IEA

Identifier: GO:0014042
Synonyms: up regulation of neuron maturation; up-regulation of neuron maturation; upregulation of neuron maturation
Parent terms: is a regulation of neuron maturation; is a positive regulation of cell maturation
Regulates: positively regulates neuron maturation
